TRAF6 mediated IRF7 activation
Homo sapiens, miEAA, miRPathDB Reactome mature

microRNAs (5):
- hsa-miR-30c-5p
- hsa-miR-146a-5p
- hsa-miR-429
- hsa-miR-200b-3p
- hsa-miR-193a-5p
